Organism: Mus musculus
Source: miEAA, miRPathDB GO Biological process mature

microRNAs (8):
mmu-miR-125b-2-3p, mmu-miR-463-3p, mmu-miR-687, mmu-miR-151-3p, mmu-miR-135a-5p, mmu-miR-135b-5p, mmu-miR-378b, mmu-miR-1960

microRNA set: lipid biosynthetic process
